Gene set: HP_ABNORMAL_COLUMELLA_MORPHOLOGY
Species: Homo sapiens
Database: MSigDB 2026.2.Hs, Human Phenotype Ontology
Description: Abnormal columella morphology. A structural abnormality of the columella. [https://orcid.org/0000-0002-0736-9199]
Exact source: HP:0009929

Members (119):
- PPP1R21 (protein phosphatase 1 regulatory subunit 21)
- KICS2 (KICSTOR subunit 2)
- TGDS (TDP-glucose 4,6-dehydratase)
- KMT2D (lysine methyltransferase 2D)
- RNU4-2 (RNA, U4 small nuclear 2)
- GJA8 (gap junction protein alpha 8)
- ZSWIM6 (zinc finger SWIM-type containing 6)
- GJA1 (gap junction protein alpha 1)
- RHOBTB2 (Rho related BTB domain containing 2)
- CDC42BPB (CDC42 binding protein kinase beta)
- ATP6V1E1 (ATPase H+ transporting V1 subunit E1)
- HNRNPR (heterogeneous nuclear ribonucleoprotein R)
- ZMIZ1 (zinc finger MIZ-type containing 1)
- TBCD (tubulin folding cofactor D)
- TAF6 (TATA-box binding protein associated factor 6)
- FEM1B (fem-1 homolog B)
- ALX4 (ALX homeobox 4)
- LMBR1 (limb development membrane protein 1)
- CENPF (centromere protein F)
- PQBP1 (polyglutamine binding protein 1)
- GJA5 (gap junction protein alpha 5)
- AFF3 (ALF transcription elongation factor 3)
- EP300 (EP300 lysine acetyltransferase)
- CLCN3 (Cl-/H+ antiporter 3)
- MADD (MAP kinase activating death domain)
- CHST14 (carbohydrate sulfotransferase 14)
- ZEB2 (zinc finger E-box binding homeobox 2)
- RPS6KA3 (ribosomal protein S6 kinase A3)
- ALG9 (ALG9 alpha-1,2-mannosyltransferase)
- HIVEP2 (HIVEP zinc finger 2)
- CEP295 (centrosomal protein 295)
- NALCN (sodium leak channel, non-selective)
- HNRNPH2 (heterogeneous nuclear ribonucleoprotein H2)
- FLI1 (Fli-1 proto-oncogene, ETS transcription factor)
- MBD5 (methyl-CpG binding domain protein 5)
- AHDC1 (AT-hook DNA binding motif containing 1)
- MAB21L1 (mab-21 like 1)
- SETD2 (SET domain containing 2, histone lysine methyltransferase)
- ACTG1 (actin gamma 1)
- PPP2R3C (protein phosphatase 2 regulatory subunit B''gamma)
- DNMT3A (DNA methyltransferase 3 alpha)
- SCARF2 (scavenger receptor class F member 2)
- PCDHGC4 (protocadherin gamma subfamily C, 4)
- THOC2 (THO complex subunit 2)
- KMT5B (lysine methyltransferase 5B)
- CTNNB1 (catenin beta 1)
- ARSL (arylsulfatase L)
- KCNH1 (potassium voltage-gated channel subfamily H member 1)
- TRIP12 (thyroid hormone receptor interactor 12)
- CWC27 (CWC27 spliceosome associated cyclophilin)
- NOS3 (nitric oxide synthase 3)
- SRCAP (Snf2 related CREBBP activator protein)
- RAC1 (Rac family small GTPase 1)
- BORCS8 (BLOC-1 related complex subunit 8)
- KDM6A (lysine demethylase 6A)
- PSMD12 (proteasome 26S subunit, non-ATPase 12)
- WDR83OS (WD repeat domain 83 opposite strand)
- HDAC4 (histone deacetylase 4)
- FILIP1 (filamin A interacting protein 1)
- NOG (noggin)
- CNTNAP2 (contactin associated protein 2)
- CAPN15 (calpain 15)
- KMT2A (lysine methyltransferase 2A)
- SCNM1 (sodium channel modifier 1)
- CDH11 (cadherin 11)
- ITCH (itchy E3 ubiquitin protein ligase)
- SOX11 (SRY-box transcription factor 11)
- ELFN1 (extracellular leucine rich repeat and fibronectin type III domain containing 1)
- H3-3B (H3.3 histone B)
- LRRC7 (leucine rich repeat containing 7)
- NAA10 (N-alpha-acetyltransferase 10, NatA catalytic subunit)
- ALX3 (ALX homeobox 3)
- KNL1 (kinetochore scaffold 1)
- SMG9 (SMG9 nonsense mediated mRNA decay factor)
- CAPRIN1 (cell cycle associated protein 1)
- TWIST1 (twist family bHLH transcription factor 1)
- H4C5 (H4 clustered histone 5)
- MAN2C1 (mannosidase alpha class 2C member 1)
- RBSN (rabenosyn, RAB effector)
- TOP2B (DNA topoisomerase II beta)
- LIFR (LIF receptor subunit alpha)
- EDEM3 (ER degradation enhancing alpha-mannosidase like protein 3)
- EXOSC2 (exosome component 2)
- KAT6A (lysine acetyltransferase 6A)
- KCTD1 (potassium channel tetramerization domain containing 1)
- RDH11 (retinol dehydrogenase 11)
- PUM1 (pumilio RNA binding family member 1)
- ACTB (actin beta)
- ZFX (zinc finger protein X-linked)
- SEPHS1 (selenophosphate synthetase 1)
- TAF4 (TATA-box binding protein associated factor 4)
- KDM3B (lysine demethylase 3B)
- TSHZ3 (teashirt zinc finger homeobox 3)
- ERF (ETS2 repressor factor)
- KDM5B (lysine demethylase 5B)
- ASXL3 (ASXL transcriptional regulator 3)
- CDK4 (cyclin dependent kinase 4)
- CREBBP (CREB binding lysine acetyltransferase)
- TEFM (transcription elongation factor, mitochondrial)
- SHH (sonic hedgehog signaling molecule)
- SMARCA2 (SWI/SNF related BAF chromatin remodeling complex subunit ATPase 2)
- MED16 (mediator complex subunit 16)
- PIK3C2A (phosphatidylinositol-4-phosphate 3-kinase catalytic subunit type 2 alpha)
- BICRA (BRD4 interacting chromatin remodeling complex associated protein)
- UBE2A (ubiquitin conjugating enzyme E2 A)
- CKAP2L (cytoskeleton associated protein 2L)
- POC1A (POC1 centriolar protein A)
- TSPEAR (thrombospondin type laminin G domain and EAR repeats)
- TRIO (trio Rho guanine nucleotide exchange factor)
- ZNF148 (zinc finger protein 148)
- ATN1 (atrophin 1)
- B3GLCT (beta 3-glucosyltransferase)
- CLP1 (cleavage factor polyribonucleotide kinase subunit 1)
- THUMPD1 (THUMP domain 1 NAT10 acetyltransferase adaptor)
- AIMP2 (aminoacyl tRNA synthetase complex interacting multifunctional protein 2)
- CTCF (CCCTC-binding factor)
- MGAT2 (alpha-1,6-mannosyl-glycoprotein 2-beta-N-acetylglucosaminyltransferase)
- THOC6 (THO complex subunit 6)
- RYR1 (ryanodine receptor 1)
